ERK1 and ERK2 cascade
Mus musculus, miEAA, miRPathDB GO Biological process mature

microRNAs (16):
mmu-miR-125b-2-3p, mmu-miR-466n-3p, mmu-miR-135b-5p, mmu-miR-496a-3p, mmu-miR-148a-3p, mmu-miR-669m-3p, mmu-miR-23b-3p, mmu-miR-201-5p, mmu-miR-1960, mmu-miR-135a-5p, mmu-miR-148b-3p, mmu-miR-23a-3p, mmu-miR-152-3p, mmu-miR-532-5p, mmu-miR-582-5p, mmu-miR-511-5p
